# Vascular cells, Temporal cortex

Organism: Homo sapiens
Source: singleCellBase
Tissue: Temporal cortex

Markers, PMID 33028830 (5):
ATP1A2 FLT1 DCN ITIH5 PTGDS

Papers: Identification of epilepsy-associated neuronal subtypes and gene expression underlying epileptogenesis
